Organism: Homo sapiens
Source: miEAA, miRPathDB Reactome mature

microRNAs (4):
- hsa-miR-331-3p
- hsa-miR-4639-5p
- hsa-miR-4780
- hsa-miR-6853-5p

microRNA set: Transport of small molecules
